Organism: Mus musculus
Source: Enrichr library SILAC Phosphoproteomics
Set type: proteins whose phosphorylation changes after a perturbation
Resource: http://amp.pharm.mssm.edu/lib/keacommandline.jsp

Genes (86):
- 1810009N02Rik (RIKEN cDNA 1810009N02 gene)
- Aak1 (AP2 associated kinase 1)
- Acly (ATP citrate lyase)
- Aff4 (AF4/FMR2 family, member 4)
- Anapc1 (anaphase promoting complex subunit 1)
- Arhgef2 (Rho/Rac guanine nucleotide exchange factor 2)
- Arhgef7 (Rho guanine nucleotide exchange factor)
- Atxn2l (ataxin 2-like)
- Bckdk (branched chain ketoacid dehydrogenase kinase)
- Bmp2k (BMP2 inducible kinase)
- Cad (carbamoyl-phosphate synthetase 2, aspartate transcarbamylase, and dihydroorotase)
- Camk2d (calcium/calmodulin-dependent protein kinase II, delta)
- Canx (calnexin)
- Ccnk (cyclin K)
- CDC2
- Cdk12 (cyclin dependent kinase 12)
- Cdk16 (cyclin dependent kinase 16)
- Cdk17 (cyclin dependent kinase 17)
- Cdk18 (cyclin dependent kinase 18)
- Cdk2 (cyclin dependent kinase 2)
- Cdk4 (cyclin dependent kinase 4)
- Cdk7 (cyclin dependent kinase 7)
- Chek1 (checkpoint kinase 1)
- Clta (clathrin light chain A)
- Cltc (clathrin heavy chain)
- Csnk2b (casein kinase 2, beta polypeptide)
- Dck (deoxycytidine kinase)
- Dock2 (dedicator of cyto-kinesis 2)
- Dync1li1 (dynein cytoplasmic 1 light intermediate chain 1)
- Dyrk1a (dual-specificity tyrosine phosphorylation regulated kinase 1a)
- Edc4 (enhancer of mRNA decapping 4)
- Eef1b2 (eukaryotic translation elongation factor 1 beta 2)
- Eif2b5 (eukaryotic translation initiation factor 2B, subunit 5 epsilon)
- Gigyf2 (GRB10 interacting GYF protein 2)
- Gsk3a (glycogen synthase kinase 3 alpha)
- Gsk3b (glycogen synthase kinase 3 beta)
- Hck (Hck proto-oncogene, Src family tyrosine kinase)
- Hnrnpc (heterogeneous nuclear ribonucleoprotein C)
- Hnrnph2 (heterogeneous nuclear ribonucleoprotein H2)
- Hsp90aa1 (heat shock protein 90, alpha (cytosolic), class A member 1)
- Hsp90ab1 (heat shock protein 90 alpha (cytosolic), class B member 1)
- Hsph1 (heat shock 105kDa/110kDa protein 1)
- Ikbke (inhibitor of kappaB kinase epsilon)
- Ivns1abp (influenza virus NS1A binding protein)
- Jun (Jun proto-oncogene, AP-1 transcription factor subunit)
- KIAA0528
- Larp1 (La ribonucleoprotein 1, translational regulator)
- Lyn (Lyn proto-oncogene, Src family tyrosine kinase)
- Map3k2 (mitogen-activated protein kinase kinase kinase 2)
- Map3k20 (mitogen-activated protein kinase kinase kinase 20)
- Mapk1 (mitogen-activated protein kinase 1)
- Mapk14 (mitogen-activated protein kinase 14)
- Mapk3 (mitogen-activated protein kinase 3)
- Mapk8 (mitogen-activated protein kinase 8)
- Mybbp1a (MYB binding protein (P160) 1a)
- Myo9b (myosin IXb)
- Pak4 (p21 (RAC1) activated kinase 4)
- Pdxk (pyridoxal (pyridoxine, vitamin B6) kinase)
- Pik3c3 (phosphatidylinositol 3-kinase catalytic subunit type 3)
- Pkn2 (protein kinase N2)
- Prkaa1 (protein kinase, AMP-activated, alpha 1 catalytic subunit)
- Prkab1 (protein kinase, AMP-activated, beta 1 non-catalytic subunit)
- Prkab2 (protein kinase, AMP-activated, beta 2 non-catalytic subunit)
- Prkar1a (protein kinase, cAMP dependent regulatory, type I, alpha)
- Prkca (protein kinase C, alpha)
- Prkcd (protein kinase C, delta)
- Ripk2 (receptor (TNFRSF)-interacting serine-threonine kinase 2)
- Rps3 (ribosomal protein S3)
- Rps6 (ribosomal protein S6)
- Scamp3 (secretory carrier membrane protein 3)
- Sec61b (SEC61 translocon subunit beta)
- Slk (STE20-like kinase)
- Sqstm1 (sequestosome 1)
- Srrm2 (serine/arginine repetitive matrix 2)
- Stk10 (serine/threonine kinase 10)
- Stk3 (serine/threonine kinase 3)
- Stk4 (serine/threonine kinase 4)
- Strip1 (striatin interacting protein 1)
- Stub1 (STIP1 homology and U-Box containing protein 1)
- Tank (TRAF family member-associated Nf-kappa B activator)
- Tcp1 (t-complex protein 1)
- Tlk1 (tousled-like kinase 1)
- Ubr4 (ubiquitin protein ligase E3 component n-recognin 4)
- Uvrag (UV radiation resistance associated gene)
- Whr1 (winged helix repair factor 1)
- Zc3h18 (zinc finger CCCH-type containing 18)

Gene set: up HS+LS 30min LPS vs ctrl RAW264.7 macrophage (Mouse) [20222745]
Study: PMID:20222745
